PC(16:1(9Z)/20:1(11Z))
Homo sapiens, Harmonizome dataset HMDB Metabolites of Enzymes

Link: http://www.hmdb.ca/metabolites/HMDB08011
Set type: metabolite
Association: protein-metabolite associations by manual literature curation
Measurement: association by literature curation

Genes (77):
CHKA ATP8B3 ATP8B1 CHPT1 PLA2G12B LPCAT1 PITPNM1 PLA2G4B ARFGAP1 PLA2G2A LYPLA2 PLCD3 PCTP PLD4 LPCAT3 SCGB1A1 PITPNB PLA2G4A PLTP PITPNM2 ATP9A ATP8A2 ABCB4 PLSCR4 APOA5
PLD6 PLA2G10 PITPNA PLA2G3 ATP11C ATP8B2 PLA2G6 MOGAT2 CEPT1 PEBP1 PEBP4 LCAT PCYT1A PLD1 LPCAT2 ATP11A CLC PITPNM3 PLA2G4E BDH1 SGMS2 PNPLA6 PLA2G4C PLA2G4F PTDSS1
PLSCR5 PLSCR3 ATP8A1 LRAT SGMS1 ATP10A PLA2G15 PLD2 PLSCR2 PLA2G1B PLA2G12A PLD3 ATP10B ATP10D ATP11B PEMT PLA2G2D PLA2G4D PCYT1B ATP8B4 LYPLA1 PLA2G2C PLSCR1 PLA2G2E PLA2G2F
PLB1 PLA2G5
